microRNA set: CCDC132
Species: Homo sapiens
Database: miEAA, NPInter mature

microRNAs (69):
hsa-miR-25-3p hsa-miR-548m hsa-miR-301a-3p hsa-miR-497-3p hsa-miR-2276-3p hsa-miR-557 hsa-miR-103a-2-5p hsa-miR-300 hsa-miR-195-3p hsa-miR-545-3p hsa-miR-1208 hsa-miR-15b-3p hsa-miR-520b-3p hsa-miR-302b-3p hsa-miR-520a-5p hsa-miR-454-3p hsa-miR-626 hsa-miR-3143 hsa-miR-9-3p hsa-miR-3158-3p hsa-miR-130a-3p hsa-miR-574-3p hsa-miR-373-3p hsa-miR-520f-3p hsa-miR-15a-3p
hsa-miR-372-3p hsa-miR-153-3p hsa-miR-367-3p hsa-miR-622 hsa-miR-130b-3p hsa-miR-4295 hsa-miR-302a-3p hsa-miR-187-3p hsa-miR-92a-1-5p hsa-miR-362-5p hsa-miR-382-5p hsa-miR-203a-3p hsa-miR-507 hsa-miR-23c hsa-miR-448 hsa-miR-155-3p hsa-miR-381-3p hsa-miR-188-3p hsa-miR-142-3p hsa-miR-92b-3p hsa-miR-500b-5p hsa-miR-520c-3p hsa-miR-302e hsa-miR-301b-3p hsa-miR-607
hsa-miR-363-5p hsa-miR-942-5p hsa-miR-23b-3p hsa-miR-3666 hsa-miR-424-3p hsa-miR-302d-3p hsa-miR-485-3p hsa-miR-181b-3p hsa-miR-520d-5p hsa-miR-580-3p hsa-miR-520e-3p hsa-miR-107 hsa-miR-135b-5p hsa-miR-29b-2-5p hsa-miR-16-1-3p hsa-miR-644a hsa-miR-6838-5p hsa-miR-23a-3p hsa-miR-1231
